# Conventional dendritic cell 1(cDC1), Bronchoalveolar lavage

Organism: Homo sapiens
Source: CellMarker 2.0
Tissue: Bronchoalveolar lavage
Condition: normal

Marker genes (1):
- CLEC9A (C-type lectin domain containing 9A): experiment (PMID 33429418)

Papers: Circuits between infected macrophages and T cells in SARS-CoV-2 pneumonia. Nature 2021 (PMID 33429418)
